Drugs and their targets in the Therapeutic Target Database (DSigDB)
Organism: Homo sapiens

3-PPP: inhibitor of DRD4, DRD3
CHEMBL166325: inhibitor of DRD4, DRD3
CHEMBL64508: inhibitor of DRD4, DRD3, HTR1A
Sarizotan [INN]: multitarget of DRD4, DRD3, HTR1A; agonist of DRD4, DRD3, HTR1A; drug s of DRD4, DRD3, HTR1A
5-Hmdptme: inhibitor of DRD4, DRD3, HTR1A
LE 300: inhibitor of DRD1, DRD3, DRD5; antagonist of DRD5; drug s of DRD5
apomorphine: agonist of DRD5; drug s of DRD5
Adociaquinone B: inhibitor of DUSP1, CDC25B
CHEMBL50620: inhibitor of DUSP1, CDC25B
SureCN12268304: inhibitor of DUT
CHEMBL1232397: inhibitor of DUT
1-[2-(trityloxy)ethoxymethyl]uracil: inhibitor of DUT
2'-Deoxyuridine 5'-diphosphate: inhibitor of DUT
dUTP: inhibitor of DUT
SureCN913211: inhibitor of DUT
DUN: inhibitor of DUT
SureCN913253: inhibitor of DUT
dUMP: inhibitor of DUT, TYMS
5-(2-Hydroxyethyl)nonane-1,9-Diol: inhibitor of ECE1
CHEMBL281785: inhibitor of ECE1
CHEMBL280917: inhibitor of ECE1
CHEMBL22509: inhibitor of ECE1
CHEMBL281562: inhibitor of ECE1
CHEMBL43370: inhibitor of ECE1, ACE, MME
CGS-35066: inhibitor of ECE1, ECE2
Atrasentan: antagonist of EDNRA; drug s of EDNRA
Sitaxsentan sodium: antagonist of EDNRA; drug s of EDNRA
Asterric acid: inhibitor of EDNRA
Zibotentan: antagonist of EDNRA; drug s of EDNRA
TBC 11251 (TBC): antagonist of EDNRA
BQ610: antagonist of EDNRA
BQ123: antagonist of EDNRA
5-Ddins: inhibitor of EDNRA
Letairis: antagonist of EDNRA; drug s of EDNRA
Sitaxentan: antagonist of EDNRA; drug s of EDNRA
CI 1020: antagonist of EDNRA
BMS-187308: inhibitor of EDNRA
Avosentan: antagonist of EDNRA; drug s of EDNRA
3,5-DIIODOSALICYLIC ACID: inhibitor of EDNRA
BMS-248360: inhibitor of EDNRA, AGTR1
